vent
Danio rerio, ZFIN single-gene phenotypes, by affected structure or process

Is a surface structure and is the external opening of the cloaca.

Identifier: ZFA:0000298
Synonyms: cloacal opening; cloacal vent
Parent terms: is a anatomical entity; is a surface structure; part of cloaca
Aspect: zebrafish anatomy

Genes whose perturbation gives this phenotype (1):
- pkd2 (polycystic kidney disease 2): (malformed) li1Tg + MO3-pkd2 ZDB-PUB-170805-18
